Curated Gene Ontology annotations of one organism
Evidence codes: EXP inferred from experiment

cytoplasm (cellular component, GO:0005737)
- LD85_0770 (DNA-binding protein 7a): located in, EXP PMID:27853299

Organism: Saccharolobus islandicus L.D.8.5
